microRNA set: Arl8a
Species: Mus musculus
Database: miEAA, miRTarBase mature

microRNAs (13):
mmu-miR-1192 mmu-miR-297b-3p mmu-miR-329-3p mmu-miR-362-3p mmu-miR-466a-3p mmu-miR-466d-3p mmu-miR-466e-3p mmu-miR-466i-3p mmu-miR-466n-3p mmu-miR-467g mmu-miR-495-3p mmu-miR-669f-3p mmu-miR-669m-3p
